Gene set: TG(22:2(13Z,16Z)/24:1(15Z)/18:4(6Z,9Z,12Z,15Z))
Species: Homo sapiens
Database: Harmonizome dataset HMDB Metabolites of Enzymes
Link: http://www.hmdb.ca/metabolites/HMDB54485
Set type: metabolite
Association: protein-metabolite associations by manual literature curation
Measurement: association by literature curation

Genes (34):
APOA1, APOA4, APOA5, APOB, APOC3, APOE, CD36, CEL, CES1, CETP, CPT1A, CPT1B, CPT2, DGAT1, DGAT2, LIPA, LIPC, LIPE, LIPF, LIPG, LPL, MGLL, MOGAT1, MOGAT2, MOGAT3,
MTTP, P4HB, PLB1, PNLIP, PNLIPRP1, PNLIPRP2, PNPLA3, PNPLA4, SLC27A1
